# PAK6 (p21 (RAC1) activated kinase 6)

Organism: Homo sapiens
Source: KEA3, The Kinase Library library
Content: substrates predicted from peptide-array kinase motifs

Predicted substrates (810):
CHD7, LRRFIP1, ABLIM3, ILDR1, SCAF11, KIF2A, TP53BP1, STIM2, RSF1, CTNNAL1, ZNF106, MCUB, SPEG, PPIP5K1, ARHGEF2, RAD54L, ANKRD33B, VEPH1, HTT, GANAB, PRR5, MTMR14, TP53RK, CCDC120, SF3B1,
CDCA2, MAP4K2, HIVEP1, MAST1, RNF19A, SCYL2, YY2, TRAK1, PLN, HSD17B11, STAR, CPAP, PTS, MYO1E, REM2, PHLDB1, CEP170, FEZ2, POU3F2, PFKFB2, PPP1R3A, RAP1GAP, SCAF1, PALB2, CDC25B,
SGPP1, SLX9, PKD1, PKLR, KIF13B, CAMSAP2, MTUS1, KCTD15, DUOX1, HDAC1, TIAM2, GYS1, RNF31, TMEM163, MCTP2, DLG5, HDAC8, SYT17, MORC3, KLC2, KIF2C, CPEB4, CAMK2A, GOLGB1, ARPC2,
KATNIP, INTS1, PAK4, ARHGAP30, ARHGEF26, ARHGAP23, ATP1A1, RGL2, ADGRG7, WDR62, PRPF38B, ITPRID2, ATR, KIF7, RASGRF1, ATAD2, RGL3, MUC16, POU2F1, STX18, MAP7D3, RIPOR1, ZC3H11B, TOMM34, SGO2,
SEPTIN8, RASAL2, DENND4C, AGAP2, SYMPK, OXR1, MTF2, POLR3C, ZNF561, PRKAR2A, PRDX5, PPFIA3, NOP2, PITPNM1, RNPS1, CAMK2D, SETD5, PPP1R10, NOX5, PDE3B, KCNQ2, ZFP42, TBC1D25, KCNAB2, RASIP1,
GJD2, DDA1, ZNF787, ZBTB46, CDK16, NAPG, RBM15, HSPA1A, TCF3, SAPCD2, ZFHX3, MSH6, RNF111, DEPDC5, CCDC88C, MTSS2, NUSAP1, MIIP, NOXA1, SMCHD1, FHOD3, UVRAG, TTC7A, NOLC1, POLDIP3,
MAP3K2, ARHGEF7, RNF217, SRCIN1, NCOR2, SPICE1, NIBAN1, NOL8, BET1L, PPP1R13B, OSBPL5, KIAA1217, KMT2B, CAMK2G, ATP2B2, TRIT1, MLIP, KRTCAP3, PRKCQ, SLC6A15, PRPS1, CENPA, GRID2IP, KCNAB1, KLF16,
MPZ, ZBTB44, PGAM4, RGS18, SACK1B, DUSP11, CDK6, MARK4, GABRB3, KMT2D, WASF2, EDC4, USP6NL, SRSF2, MYO1C, CDCA8, TNNI3, PAPOLG, PLXNB1, PYGB, SIPA1L1, RIPOR2, FER, HMGN5, ERRFI1,
FRY, WNK4, DENND4A, MPIG6B, IER2, ZNF212, RALA, SAMSN1, GRN, KRI1, ARID1A, DMXL2, POU5F1, DEPDC1B, RREB1, KCNH2, GSK3B, RXRA, ATG16L1, SACK1H, RSBN1, ARHGAP21, FAM47A, LTBP2, RAI1,
SH2B3, STK32C, PLEKHG1, WDR13, RAPGEF2, KBTBD7, HEXIM2, MYB, IRF2BP2, ATP2B1, PPP1R16B, PML, NES, ZC3HAV1, XIRP2, GFAP, PHKB, CEP295, LLGL2, PHACTR2, TERF2IP, EVL, P3H3, SEPTIN1, KIAA1671,
WDR43, MYO7B, STXBP5L, RPL34, TNS1, DOCK2, ZNRF1, JMJD6, CDK17, RASSF8, SQSTM1, GSK3A, TRA2A, ZC3H11A, GPHN, ARHGEF10, SUN1, GATA4, RFXAP, GRK7, NSD2, WWC3, GPATCH8, WDR4, INF2,
PFKP, KIF23, KMT2A, MSANTD4, ZNF318, RBM27, RAB11FIP5, HSPB8, SLC8B1, SHROOM3, RHBDF1, RUNX1, RPL23, NELFE, TESK2, SH2D4A, TP53BP2, PGAM1, TNFRSF11A, ALDH18A1, EPN1, PHLPP1, RASAL3, WDFY3, KCNK9,
SELENON, MTMR10, YJU2B, CTAG1B, IRF2BPL, SHROOM2, PTPN22, WNK2, MYO18A, DSN1, MYO1F, SLC43A2, PCNP, LRCH1, SETD2, SIK1, RIF1, TH, FOSL2, FAF1, KCNJ13, WIPF2, PHACTR4, BRPF1, NUP93,
BAIAP2, KLHL3, ITGB1BP1, CASTOR1, SRI, SRRM2, LAMTOR4, CDK12, RNF222, GLI3, MYBL1, DAP3, ZNF652, MLPH, MED14, POU2F3, SRBD1, ZFP36L1, OBSCN, HERC1, ARHGAP9, LMO7, BCAR3, HMGN1, CPSF1,
LIMK1, PRAM1, SPTBN1, CRACD, LARP1, SALL3, LEMD2, PAK6, SECISBP2L, ARID4A, SLTM, MYO5A, MS4A1, CEP128, AEBP2, EPN2, NF1, ARSB, CLK3, MDC1, PTCD1, VTN, EIF4G1, PDLIM5, IL1A,
PLEC, AKAP13, MAP9, REM1, ZNF608, DUSP16, SLIRP, CTDSPL2, MARCKS, SPN, WNK1, CHERP, SSH3, LAG3, CCDC88B, SYNPO2L, CYB5B, INCENP, ARID4B, TBX15, ASPHD1, CYTH2, HUWE1, PRPS2, NUFIP2,
MAP7, EIF2AK2, PBRM1, INTS3, STRADA, FRA10AC1, PRDM2, MAP4K1, PCNT, DDX23, CDC25A, PRICKLE3, SCRIB, UNKL, MAST2, GOLGA3, SPIN1, CFTR, MYLK2, GPR161, TBKBP1, RRP8, CDC42BPA, DENND5B, PIGB,
BNIP3L, RHBDF2, CAPN2, DENND5A, ADD1, CDK18, PABIR1, NHERF1, FAM131B, ECH1, KIT, PITPNB, MAP4, RGCC, SH3RF3, MRPL34, WDR26, ARRB1, CCNYL1, LARP4, PANK2, ARHGAP11A, PARD6G, GTF3C2, TWIST1,
MKI67, NUP133, RALGPS2, MVD, SUCO, PIK3C2B, LIN9, FRMD4B, SON, CAMSAP3, SLC14A2, TEX2, SP100, SH2D3C, HBP1, TRIM7, MARK3, PPP1R12B, PAWR, SCLT1, STK11IP, STK11, MARCHF7, LRRC47, PITPNM2,
PRKD3, KSR1, SHKBP1, MAP1LC3A, SMARCB1, PARP8, DLC1, KIF14, CAPN15, DOT1L, MACF1, PPP1R12C, CBX3, SLC9A3, SASH1, AKAP17A, FBL, SRRM1, SYTL1, CREBZF, EI24, SHTN1, ARAP1, RPS6KA4, NRIP1,
TGFB1I1, STIM1, JPH1, PKP1, MYBPC3, CTAG1A, PALM3, IFRD1, MARK2, RPTOR, SYNPO2, DENND2A, NCAPH, KCNJ16, CARMIL2, SH3RF1, FXYD1, GTF3C1, PROM2, PFKFB3, PKD2, BDP1, NUMA1, SACK1E, IRS1,
ACTL8, FXR2, KCNK3, PELI1, GALK1, MAP2, YARS1, RYR2, RBM15B, MIDEAS, DSP, XAF1, HPS5, PRKDC, ATRX, VASP, HSPA1B, TTC39B, FRMPD3, CHKB, ATXN1, EFR3B, PTPN12, SUN2, ARID1B,
PKP3, CTNND1, MYO1D, TOR4A, PYGO2, RBM8A, RAPGEF1, PYGL, PAK5, KMT2C, HSPA1L, SETD1A, CAMK2B, CAAP1, TTN, PPHLN1, ATP5MF-PTCD1, DOCK5, WDR81, NHSL3, GAB3, SRC, CAPN1, PLIN1, TMEM217,
ZHX3, PFAS, MAP7D1, PQBP1, KCTD5, SMARCA4, PPM1H, SUPT6H, KDM3B, ZNF337, TJP1, CHMP4C, TAGAP, SLC66A2, MYO10, KCNN2, YTHDC1, EPB41L2, FAM53C, SRCAP, MORC2, DDX20, LINS1, GLCCI1, ABLIM1,
UNC45A, MYO5B, ARHGEF18, ABCA1, MEPCE, PLK1, PDE3A, ZCCHC17, MDH1, AMPD2, KLC3, ESR1, BICDL2, TXNRD3, PHC2, NOB1, MEX3C, MISP3, ALS2, DAPK3, FCHSD2, RBM34, LRCH2, ELFN2, TRA2B,
NGEF, ARHGAP17, HAUS8, RCC1, MYD88, PYGM, UBR1, THEMIS2, PARP10, ANKRD34B, SLA2, RGS10, YWHAG, CLIP4, ULK2, PRP4K, MAPKAP1, RPL28, SGO1, PCLO, WDFY4, ANK3, TFRC, ALPK3, SPAG1,
MLXIPL, ADGRG1, PLCG2, IRS2, DRD2, ARHGEF6, SYN3, CHRND, PLEKHF2, SLAIN2, ZNF562, KDM4A, ZFC3H1, LTF, ARL6IP4, CPEB3, SOX9, CALD1, LILRB3, DENND1A, CASP9, NFATC4, CNOT12, TRIM22, CDC42EP4,
UBR5, RPS6, CXADR, MEX3D, CAD, CBFA2T3, RAD54B, RAPH1, CDK13, PPIP5K2, PXN, SLF2, TICRR, GAS7, PABIR2, TSPYL2, ATOSB, PPP1R16A, SYN2, ASXL2, PRKD2, SYN1, SLC27A3, IMPDH2, GPR15,
ADRB2, PLEK, PLEKHA6, SH3PXD2A, GATA3, RAPGEF6, PRKD1, VPS13D, DHX38, PNRC1, TPR, CCNY, NUP98, KIF13A, PRKAR2B, DGKZ, ETV6, GRIN1, KSR2, HID1, YY1, ATF3, LHX2, SBSPON, CDK14,
DMXL1, BCL2L11, RAB40C, SPAG9, KDM5A, EML4, YWHAB, RGL1, CCDC80, ZFP91, NFX1, PPP1R12A, EPS8L2, CASKIN2, CTNND2, DOCK7, RUBCN, BAD, MAP4K3, MCM9, SYNE1, ANO1, EPB41, CACNA1C, ESR2,
DOK7, SRSF12, LRP1, PRR33, SH3BGRL2, LIMK2, GLI1, DEPTOR, NFATC2, PIMREG, NDC80, CUX1, KNL1, MAP1B, FARP1, UBE2O, RND3, PLEKHG3, PIP5K1B, MYBBP1A, PKP4, POLR1E, TMEM94, DOCK8, ASH1L,
FTSJ3, BOK, CCDC86, TRIOBP, BAHD1, CSNK1E, CEP41, DCUN1D5, KAT5, REPS2, YWHAZ, IRAG1, KDM2B, LIMCH1, PTPDC1, OSBPL3, PLEKHG2, SPAST, NEK2, PTPN13, CASKIN1, P2RY2, MAST3, SACK1G, CTPS1,
PHETA1, PRPSAP2, CHCHD3, ERCC6, PDE4D, ORC1, RASSF1, PLIN5, FRMD6, PIF1
